microRNA set: histone H4K16 acetyltransferase activity (GO:0046972)
Species: Homo sapiens
Database: miEAA, GO Annotations indirect mature

microRNAs (200):
hsa-let-7a-2-3p, hsa-let-7f-5p, hsa-let-7g-3p, hsa-miR-106a-3p, hsa-miR-106b-5p, hsa-miR-10a-5p, hsa-miR-10b-5p, hsa-miR-1207-5p, hsa-miR-122-5p, hsa-miR-124-3p, hsa-miR-1255a, hsa-miR-1255b-5p, hsa-miR-1273h-5p, hsa-miR-1277-5p, hsa-miR-128-3p, hsa-miR-1286, hsa-miR-1296-3p, hsa-miR-1302, hsa-miR-1343-5p, hsa-miR-142-3p, hsa-miR-143-3p, hsa-miR-143-5p, hsa-miR-145-5p, hsa-miR-148a-3p, hsa-miR-155-5p,
hsa-miR-16-5p, hsa-miR-181d-3p, hsa-miR-185-5p, hsa-miR-186-5p, hsa-miR-188-5p, hsa-miR-18a-5p, hsa-miR-1908-5p, hsa-miR-190a-3p, hsa-miR-1910-3p, hsa-miR-192-5p, hsa-miR-193b-3p, hsa-miR-193b-5p, hsa-miR-196a-5p, hsa-miR-21-5p, hsa-miR-2114-3p, hsa-miR-214-3p, hsa-miR-215-3p, hsa-miR-216a-3p, hsa-miR-219a-2-3p, hsa-miR-219b-3p, hsa-miR-223-5p, hsa-miR-2277-3p, hsa-miR-2467-3p, hsa-miR-2681-5p, hsa-miR-2682-5p,
hsa-miR-26a-5p, hsa-miR-296-3p, hsa-miR-3065-3p, hsa-miR-30a-5p, hsa-miR-30b-3p, hsa-miR-30b-5p, hsa-miR-30c-5p, hsa-miR-30d-5p, hsa-miR-30e-5p, hsa-miR-3122, hsa-miR-3134, hsa-miR-3135b, hsa-miR-3150a-3p, hsa-miR-3150b-3p, hsa-miR-3154, hsa-miR-3170, hsa-miR-3175, hsa-miR-3177-5p, hsa-miR-3179, hsa-miR-3191-3p, hsa-miR-3192-5p, hsa-miR-3197, hsa-miR-324-3p, hsa-miR-335-5p, hsa-miR-342-5p,
hsa-miR-34b-5p, hsa-miR-3614-5p, hsa-miR-3652, hsa-miR-3664-5p, hsa-miR-3681-3p, hsa-miR-3689a-3p, hsa-miR-3689b-3p, hsa-miR-3689c, hsa-miR-3714, hsa-miR-377-5p, hsa-miR-378a-5p, hsa-miR-383-3p, hsa-miR-3913-5p, hsa-miR-3934-3p, hsa-miR-421, hsa-miR-425-5p, hsa-miR-4257, hsa-miR-4280, hsa-miR-4292, hsa-miR-4298, hsa-miR-4306, hsa-miR-4308, hsa-miR-4425, hsa-miR-4427, hsa-miR-4430,
hsa-miR-4434, hsa-miR-4435, hsa-miR-4463, hsa-miR-4481, hsa-miR-449c-5p, hsa-miR-4516, hsa-miR-4525, hsa-miR-4534, hsa-miR-4639-3p, hsa-miR-4642, hsa-miR-4655-5p, hsa-miR-4676-5p, hsa-miR-4680-3p, hsa-miR-4684-3p, hsa-miR-4716-3p, hsa-miR-4719, hsa-miR-4736, hsa-miR-4745-5p, hsa-miR-4756-3p, hsa-miR-4761-3p, hsa-miR-4763-3p, hsa-miR-4770, hsa-miR-4784, hsa-miR-4797-5p, hsa-miR-484,
hsa-miR-491-5p, hsa-miR-500b-3p, hsa-miR-5010-3p, hsa-miR-5010-5p, hsa-miR-5011-5p, hsa-miR-504-3p, hsa-miR-511-3p, hsa-miR-511-5p, hsa-miR-5187-3p, hsa-miR-5187-5p, hsa-miR-545-5p, hsa-miR-548an, hsa-miR-5582-5p, hsa-miR-562, hsa-miR-5693, hsa-miR-5698, hsa-miR-5703, hsa-miR-574-5p, hsa-miR-575, hsa-miR-576-5p, hsa-miR-580-5p, hsa-miR-6086, hsa-miR-6088, hsa-miR-6499-3p, hsa-miR-650,
hsa-miR-6500-3p, hsa-miR-6505-5p, hsa-miR-6511a-5p, hsa-miR-663a, hsa-miR-663b, hsa-miR-6731-5p, hsa-miR-6736-3p, hsa-miR-6744-5p, hsa-miR-6757-5p, hsa-miR-6763-5p, hsa-miR-6765-5p, hsa-miR-6770-5p, hsa-miR-6773-3p, hsa-miR-6779-5p, hsa-miR-6780a-5p, hsa-miR-6787-3p, hsa-miR-6787-5p, hsa-miR-6791-5p, hsa-miR-6794-3p, hsa-miR-6794-5p, hsa-miR-6795-5p, hsa-miR-6808-5p, hsa-miR-6823-3p, hsa-miR-6825-5p, hsa-miR-6830-3p,
hsa-miR-6854-5p, hsa-miR-6855-5p, hsa-miR-6858-3p, hsa-miR-6866-3p, hsa-miR-6867-5p, hsa-miR-6879-3p, hsa-miR-6887-5p, hsa-miR-6893-5p, hsa-miR-7106-5p, hsa-miR-7108-5p, hsa-miR-7150, hsa-miR-7155-5p, hsa-miR-7515, hsa-miR-765, hsa-miR-766-3p, hsa-miR-7851-3p, hsa-miR-8068, hsa-miR-8082, hsa-miR-8085, hsa-miR-873-3p, hsa-miR-877-3p, hsa-miR-92a-1-5p, hsa-miR-92a-3p, hsa-miR-939-5p, hsa-miR-940
